# FOXO4 (forkhead box O4)

Organism: Homo sapiens
Source: TFLink, small- and large-scale evidence

Targets (332):
PCDH1, CENPS, ASB3, PFKL, MOCS3, CAPRIN1, SDR39U1, CKS2, PPP2R3C, BLOC1S2, CABP1, PURB, DSN1, AIMP1, ALAS1, TOGARAM1, H2AC4, CENPS-CORT, PLBD1, RPS3A, CREB3L4, CEP70, ERLIN2, HARS2, PKIB,
HNRNPA0, BRD4, MBD6, C19orf38, AP3S1, MRPS28, PLOD3, CDKL3, CTDSPL2, SP1, MAP1S, SLC25A23, BCLAF1, TNFSF10, ZNF440, MRPL54, NT5C3A, ATF2, FBXL12, ATP5MF, SEC31A, CYB561D2, ZMAT5, ESRP2, ITSN1,
CDK4, ZSCAN29, BSDC1, KMT5C, PISD, MRPS10, TMEM267, PRMT2, HSDL2, ZNF821, DNAJC14, CNNM4, ZNF628, FPGS, PSMD7, MSL2, MRPS22, TMED1, SAMM50, ENSA, SLC35A5, COPG1, NCOR2, RALY, THOC6,
SERF2, TNK2, SPRED2, ERLEC1, NPRL2, KRT7, DPY30, MCCC1, CREB1, RAPGEF6, HMGB2, IPO8, MLH1, FNTB, ZNF646, CNTNAP2, CKLF-CMTM1, GCC1, ZNF563, ATP13A1, MZT1, DYNLT4, ERCC1, DPM1, TAPBPL,
NT5C2, NAA38, PPP4R3B, NCAPD2, EIF3D, C2orf81, PSMA2, SKA2, PITRM1, ASNS, HIF1A, NCBP2AS2, RAB30, NME1, SCRN3, ZBED5, UBAP1, FASN, RDM1, TPR, GALK2, DYRK2, TSLIG2, LMNA, ZSCAN5A,
IBTK, PPIL2, IST1, EME1, TRIM31, SLC25A21, KLHL8, FEM1A, TWNK, UPF1, PITPNM1, POLR1A, WDR75, HARS1, RMND1, WDR54, SDHD, MRPL51, APOLD1, CHTOP, ENKUR, THAP7, COPZ1, SH3BP1, BCL6,
THAP9, RPS13, FDFT1, PTPRO, EBAG9, NOTCH3, KRT8, FKBP2, RPL37, DCPH1, EEF1AKMT3, GDF15, PTCD1, ZNF398, PCNX3, PPIA, MAP3K11, TBL3, NR1D1, NDUFV3, TMCO1, ZBTB45, PEX11B, LPXN, PRPF38B,
SELENOI, VCP, TBP, SIK3, PTCD3, MGAT2, JUND, TNFRSF10A, RPS6, CDC14A, GALE, SNX33, CCT2, SECISBP2L, SRSF1, BTBD19, DLAT, MOV10, SOCS5, FBXO30, MRPL33, MRPL27, ABHD12, TMEM18, SH3RF2,
LIMA1, THNSL1, NDUFS4, EIPR1, NUP42, IP6K2, CHAC1, POP7, IGF2BP3, PALLD, PARP10, MEA1, ZFP91-CNTF, ERP29, MLF2, FBXL19, GEMIN2, FAM234A, ZNF668, UBAP2L, B9D1, PSMD11, METTL1, LTBR, BAZ2B,
TARS1, IFT70A, FBXO33, ZNF770, CLSTN1, DHX8, MSMO1, POLR1B, ADIPOR2, FOXK2, POC5, ZNF395, SERINC1, TMEM201, LASP1, LARP4, FGGY, DHX34, DEPDC4, ODR4, RAB11A, GOLGA3, HBP1, TMEM253, MANF,
ANTXR2, SRP54, PGGT1B, SLC12A9, USP53, NCBP2, PDE4A, ZNHIT1, ADGRF3, SLFN5, SOD2, COQ10B, PRORP, STARD5, ATF6B, HSD3B7, ZFP91, RPS19BP1, LARS1, RELCH, RACK1, UBL5, TK2, PPARGC1A, AJUBA,
C12orf76, CCDC77, WASL, GABPB1, SUB1, UBQLN1, CKLF, MITD1, EHMT2, PARP2, ABHD2, UBE2Z, MRPL30, DHRS7B, PIGN, PTMA, NACA, LRRC31, NEDD4L, BRAF, ANKRD17, NAP1L5, DNASE1, PRDX5, TNFRSF1A,
EMC3, CATSPERG, KATNB1, MAP2K7, ETV6, KLHL28, ANXA8, AHCYL1, ZBTB1, MPV17L2, GRM8, CCND2, EED, PRR11, NME2, SCYL2, TSEN2, CLIP1, STK11, WDR59, GIPR, PPP6R2, ATP5MF-PTCD1, RBL2, PRMT5,
SSBP1, TNPO3, EPM2AIP1, LRRC46, TRIB1, CIC, TRIM11
